# Selective Tooth Agenesis 4

Organism: Homo sapiens
Source: Rat Genome Database disease ontology annotations
Evidence codes: EXP inferred from experiment; IAGP association of genotype and phenotype

Genes annotated directly (1):
- WNT10A (Wnt family member 10A): EXP from CTD; IAGP from ClinVar; IAGP from OMIM; 11 more

Identifier: DOID:9008653
Synonyms: Lateral Incisors, Absence of; Lateral Incisors, Pegged or Missing; STHAG4; Succedaneous Teeth, Agenesis Of; TOOTH AGENESIS, SELECTIVE, 4, WITH OR WITHOUT ECTODERMAL DYSPLASIA
Parent terms: is a tooth agenesis
